Gene set: crh
Species: Homo sapiens
Database: Harmonizome dataset GeneRIF Biological Term Annotations
Description: Corticotropin-releasing hormone is secreted by the hypothalamus in response to stress or fear and signaling through its receptors stimulates secretion of corticotropic (adrenocorticotropic, ACTH) hormone by the anterior pituitary. ACTH is one of the cleavage products of pro-opiomelanocortin (POMC). (Pathway Ontology, PW_0000493)
Set type: biological term
Association: gene-biological term associations from literature-supported statements describing functions of genes
Measurement: association by literature curation

Genes (40):
- AGTR1 (angiotensin II receptor type 1)
- AR (androgen receptor)
- BCL2 (BCL2 apoptosis regulator)
- CREB1 (cAMP responsive element binding protein 1)
- CRH (corticotropin releasing hormone)
- CRHBP (corticotropin releasing hormone binding protein)
- CRHR1 (corticotropin releasing hormone receptor 1)
- CRHR2 (corticotropin releasing hormone receptor 2)
- CYP19A1 (cytochrome P450 family 19 subfamily A member 1)
- ESR1 (estrogen receptor 1)
- ESR2 (estrogen receptor 2)
- F7 (coagulation factor VII)
- FASLG (Fas ligand)
- GH1 (growth hormone 1)
- GHRL (ghrelin and obestatin prepropeptide)
- GJA1 (gap junction protein alpha 1)
- HSD11B2 (hydroxysteroid 11-beta dehydrogenase 2)
- HSD17B1 (hydroxysteroid 17-beta dehydrogenase 1)
- IL18 (interleukin 18)
- IL6 (interleukin 6)
- ITLN1 (intelectin 1)
- LEP (leptin)
- MTNR1A (melatonin receptor 1A)
- NFKB2 (nuclear factor kappa B subunit 2)
- NPPA (natriuretic peptide A)
- NPY (neuropeptide Y)
- NR3C1 (nuclear receptor subfamily 3 group C member 1)
- PGR (progesterone receptor)
- PLAC1 (placenta associated 1)
- POMC (proopiomelanocortin)
- RB1 (RB transcriptional corepressor 1)
- RELA (RELA proto-oncogene, NF-kB subunit)
- RELB (RELB proto-oncogene, NF-kB subunit)
- SELP (selectin P)
- SLC2A1 (solute carrier family 2 member 1)
- SLC2A3 (solute carrier family 2 member 3)
- STS (steroid sulfatase)
- SUMO1 (small ubiquitin like modifier 1)
- UCN (urocortin)
- VDR (vitamin D receptor)
